# sperm head plasma membrane

Organism: Gallus gallus
Source: Gene Ontology annotations
Aspect: cellular component
Evidence codes: IBA biological aspect of ancestor; IEA electronic annotation

The plasma membrane that is part of the head section of a sperm cell.

Genes annotated directly (5):
- RHO (rhodopsin): located in, IEA
- A0A8V1A4K2: is active in, IBA
- ADAM20 (ADAM metallopeptidase domain 20): is active in, IBA
- ADAM20L (ADAM metallopeptidase domain 20-like): is active in, IBA
- OPN4 (opsin 4): located in, IEA

Identifier: GO:1990913
Parent terms: is a plasma membrane region; part of sperm head; part of sperm plasma membrane
